MP:0010155 abnormal intestine physiology
Mus musculus, Enrichr library MGI Mammalian Phenotype 2017

Set type: genes associated with a phenotype

Genes (28):
- Abcb4 (ATP-binding cassette, sub-family B member 4)
- Agr2 (anterior gradient 2)
- Ap1m2 (adaptor protein complex AP-1, mu 2 subunit)
- Cldn15 (claudin 15)
- Ednrb (endothelin receptor type B)
- Epcam (epithelial cell adhesion molecule)
- F2r (coagulation factor II thrombin receptor)
- Ffar2 (free fatty acid receptor 2)
- Ffar3 (free fatty acid receptor 3)
- Glp2r (glucagon-like peptide 2 receptor)
- Ier3 (immediate early response 3)
- Il10 (interleukin 10)
- Kcne3 (potassium voltage-gated channel, Isk-related subfamily, gene 3)
- Lgals2 (lectin, galactose-binding, soluble 2)
- Lgr4 (leucine-rich repeat-containing G protein-coupled receptor 4)
- Muc2 (mucin 2)
- Nlrp6 (NLR family, pyrin domain containing 6)
- Npr2 (natriuretic peptide receptor 2)
- Pls1 (plastin 1 (I-isoform))
- Plvap (plasmalemma vesicle associated protein)
- Reg3g (regenerating islet-derived 3 gamma)
- Slc34a2 (solute carrier family 34 (sodium phosphate), member 2)
- Slc4a4 (solute carrier family 4 (anion exchanger), member 4)
- Slc5a1 (solute carrier family 5 (sodium/glucose cotransporter), member 1)
- Slc6a19 (solute carrier family 6 (neurotransmitter transporter), member 19)
- Tnf (tumor necrosis factor)
- Ttll3 (tubulin tyrosine ligase-like family, member 3)
- Zic2 (zinc finger protein of the cerebellum 2)
